Set: Mouse 335 L6b/CT ENT
Species: Mus musculus
Database: Enrichr library Allen Brain Atlas 10x scRNA 2021
Set type: marker genes of a cell type
Resource: https://portal.brain-map.org/

Up-regulated or higher (34):
- 1500009L16Rik (RIKEN cDNA 1500009L16 gene)
- Acvr2a (activin receptor IIA)
- Adam11 (a disintegrin and metallopeptidase domain 11)
- Arpc3 (actin related protein 2/3 complex, subunit 3)
- Ccdc85b (coiled-coil domain containing 85B)
- Ctxn2 (cortexin 2)
- Emc3 (ER membrane protein complex subunit 3)
- Fbxo21 (F-box protein 21)
- Focad (focadhesin)
- Gfra4 (glial cell line derived neurotrophic factor family receptor alpha 4)
- Glrx2 (glutaredoxin 2)
- Gm15478 (predicted gene 15478)
- Hnrnpll (heterogeneous nuclear ribonucleoprotein L-like)
- Ivns1abp (influenza virus NS1A binding protein)
- Kpna4 (karyopherin subunit alpha 4)
- Lancl2 (LanC (bacterial lantibiotic synthetase component C)-like 2)
- Lrrtm2 (leucine rich repeat transmembrane neuronal 2)
- Mdga1 (MAM domain containing glycosylphosphatidylinositol anchor 1)
- Msmo1 (methylsterol monoxygenase 1)
- Nexmif (neurite extension and migration factor)
- Nhsl2 (NHS like 2)
- Nr2c2 (nuclear receptor subfamily 2, group C, member 2)
- Oprm1 (opioid receptor, mu 1)
- Otud1 (OTU domain containing 1)
- Pakap (paralemmin A kinase anchor protein)
- Pdgfc (platelet-derived growth factor, C polypeptide)
- Prrt3 (proline-rich transmembrane protein 3)
- Slitrk1 (SLIT and NTRK-like family, member 1)
- Sox11 (SRY (sex determining region Y)-box 11)
- Stambpl1 (STAM binding protein like 1)
- Tlcd4 (TLC domain containing 4)
- Tmem158 (transmembrane protein 158)
- Uri1 (URI1, prefoldin-like chaperone)
- Wdr17 (WD repeat domain 17)

Down-regulated or lower (9):
Chrm3, Kcnq5, Rapgef4, Tcf4, Tspan5, Zeb2, Clstn2, Slc2a13, Dscaml1
